Organism: Homo sapiens
Source: Rat Genome Database Pathway Ontology annotations
Evidence codes: IDA direct assay; ISO sequence orthology; ISS sequence or structural similarity; TAS traceable author statement

Genes annotated directly (24):
- RGS4 (regulator of G protein signaling 4): TAS PMID:12239094; TAS PMID:21303898
- BDKRB1 (bradykinin receptor B1): TAS PMID:16177542
- ADCY5 (adenylate cyclase 5): TAS PMID:26468202
- DRD3 (dopamine receptor D3): TAS PMID:21303898
- RGS7BP (regulator of G protein signaling 7 binding protein): TAS PMID:21303898
- CHRM2 (cholinergic receptor muscarinic 2): TAS PMID:23841840
- RGS7 (regulator of G protein signaling 7): TAS PMID:21303898
- CHRM4 (cholinergic receptor muscarinic 4): TAS PMID:23841840
- GNAO1 (G protein subunit alpha o1): IDA PMID:24831693
- GNAI3 (G protein subunit alpha i3): TAS PMID:22949090
- S1PR1 (sphingosine-1-phosphate receptor 1): ISO PMID:11557736
- RGS5 (regulator of G protein signaling 5): TAS PMID:21393447
- GNAI1 (G protein subunit alpha i1): TAS PMID:23759942; ISO PMID:12890892
- BDKRB2 (bradykinin receptor B2): TAS PMID:16177542
- DRD4 (dopamine receptor D4): TAS PMID:21303898
- AGTR2 (angiotensin II receptor type 2): TAS PMID:22949090; ISS PMID:14657020
- OXTR (oxytocin receptor): TAS PMID:12826328
- ADRB2 (adrenoceptor beta 2): ISS PMID:10577992
- CASR (calcium sensing receptor): ISO PMID:22192592
- GNAI2 (G protein subunit alpha i2): IDA PMID:24831693; TAS PMID:22949090; TAS PMID:23759942
- HCRTR2 (hypocretin receptor 2): ISO PMID:12890892
- DRD2 (dopamine receptor D2): TAS PMID:21303898; ISO PMID:12121979
- RGS2 (regulator of G protein signaling 2): TAS PMID:21303898
- RGS9 (regulator of G protein signaling 9): TAS PMID:21303898

Pathway: G protein mediated signaling pathway via Galphai family
Based on sequence similarity, the Galpha genes have been grouped into four classes. Exchange of GDP to GTP promoted through binding to receptors dissociates the heterotrimeric Galpha/beta/gamma complex. GTP-bound Galpha can then interact with downstream effectors. Lipid modification of Galpha regulates membrane localization and interactions with specific effectors.
Identifier: PW:0000228
Parent terms: is a heterotrimeric G protein mediated signaling pathway
